GO term: (R)-2-hydroxyglutarate dehydrogenase activity
Species: Saccharomyces cerevisiae S288C
Database: Gene Ontology annotations
Description: Catalysis of the reaction: (R)-2-hydroxyglutarate + acceptor = 2-oxoglutarate + reduced acceptor.
Identifier: GO:0051990
Synonyms: D-2-hydroxyglutarate dehydrogenase activity
Parent terms: is a oxidoreductase activity, acting on CH-OH group of donors
Child terms with annotated genes: (R)-2-hydroxyglutarate-pyruvate transhydrogenase activity (2); (R)-2-hydroxyglutarate (NAD+) dehydrogenase activity (2)
Aspect: molecular function
Evidence codes: IDA direct assay; IEA electronic annotation

Genes annotated directly (2):
- DLD2 (D-lactate dehydrogenase): enables, IDA PMID:26774271; IEA
- DLD3 (D-lactate dehydrogenase): enables, IEA

Further genes annotated to more specific terms (2):
- SER3 (phosphoglycerate dehydrogenase SER3)
- SER33 (phosphoglycerate dehydrogenase SER33)
